PHETA2 (Homo sapiens): relations recorded in curated interaction databases

PHETA2 interacts with CLVS2 (IntAct/BioGRID) [PMID 32296183]; GTSE1 (IntAct/BioGRID) [PMID 26496610]; INPP5B (IntAct/BioGRID) [PMID 28514442, 33961781]; KIF23 (BioGRID) [PMID 31586073]; NMT2 (IntAct/BioGRID) [PMID 28514442]; OCRL (IntAct/BioGRID) [PMID 20133602, 25107275, 27107012, 28514442, 32296183, 33961781]; PHETA1 (IntAct/BioGRID) [PMID 32296183, 33961781]; PLEKHJ1 (IntAct/BioGRID) [PMID 28514442, 32296183, 33961781]; RIC8B (BioGRID) [PMID 33961781]; SEMG1 (IntAct/BioGRID) [PMID 28514442, 33961781]; XPO1 (BioGRID) [PMID 26673895]; ZRANB1 (BioGRID) [PMID 35944360].